Organism: Mus musculus
Source: MSigDB 2026.2.Mm, Mammalian Phenotype Ontology

Members (28):
Dll1, Hif1an, Tbc1d1, C1qtnf2, Fto, Synm, Ncor1, Vgf, Tgfb1, Ppp1r3g, Htr2c, Brd2, Creb3, Itprid2, Etfbkmt, Cnot6l, Akt1, Mark2, Gdf3, Tafa1, Gfra2, Ptpn1, Arv1, Kcna3, Arrdc3,
Mpzl3, Gnas, Acer1

Set: MP_INCREASED_BASAL_METABOLISM
increase in heat production of an organism at the lowest level of cell chemistry in an inactive, awake, and fasting state
Exact source: MP:0008965
